interphase microtubule organizing center
Candida albicans SC5314, Gene Ontology annotations

A microtubule organizing center found in interphase cells, which organize a longitudinal array of three to five MT bundles from the nuclear envelope during interphase. Each MT bundle is composed of two to seven MTs arranged in an antiparallel configuration, with the dynamic MT plus ends extending toward the cell tips and stable minus ends near the nucleus.

Identifier: GO:0031021
Synonyms: iMTOC; interphase microtubule organising center; interphase MTOC
Parent terms: is a microtubule organizing center
Aspect: cellular component
Evidence codes: IEA electronic annotation

Genes annotated directly (2):
- SPC97: located in, IEA
- TUB4 (gamma-tubulin): located in, IEA
